Organism: Saccharomyces cerevisiae
Source: YeastEnrichr library PPI Hubs BioGRID 2018
Set type: interaction partners of the named gene

Genes (55):
CCP1, COB, GIS2, QCR9, BCS1, RIP1, BXI1, COG4, TOM1, DHH1, COG2, RCF2, QCR7, PWP1, COQ9, LSM8, RPC82, SAM50, PET9, QCR6, NAB2, CCR4, SHY1, PCL9, GRX3,
HSP104, SMK1, SLT2, SSC1, SNP1, COR1, RAD26, MIC60, QCR10, COX1, CYT1, QCR8, OSH3, MIH1, MMS22, RPN11, MRPL22, RCF1, AIR2, MPC2, MOB1, UBC, COX4, SSB2, MLH3,
COQ8, MPT5, COX2, YJU2, OM14

Set: QCR2
